Organism: Caenorhabditis elegans
Source: Alliance of Genome Resources curated wild-type expression

Genes expressed here (59):
- nos-3 (Nanos-type domain-containing protein): (Nematoda Life Stage, immunohistochemistry) PMID:10508609
- mes-2 (Histone-lysine N-methyltransferase mes-2): (Nematoda Life Stage, immunohistochemistry) PMID:9609829
- daf-18 (Phosphatidylinositol 3,4,5-trisphosphate 3-phosphatase and dual-specificity protein phosphatase daf-18): (Nematoda Life Stage, immunohistochemistry) PMID:19853560
- spn-4 (RRM domain-containing protein): (Nematoda Life Stage, RNA in situ) PMID:12702662; (Nematoda Life Stage, immunohistochemistry) PMID:12702662
- heri-1 (Chromo domain-containing protein): (L1 larva Ce, expression assay) PMID:30389807
- inx-8 (Innexin-8): (Nematoda Life Stage, immunohistochemistry) PMID:25195067
- lin-26 (Transcription factor lin-26): (Nematoda Life Stage, immunohistochemistry) PMID:28135265
- par-2 (RING-type domain-containing protein): (Nematoda Life Stage, immunohistochemistry) PMID:8898221
- lsl-1 (C2H2-type domain-containing protein): (larva Ce, expression assay) PMID:35262739; (embryo Ce, expression assay) PMID:35262739; 1 more
- glh-1 (ATP-dependent RNA helicase glh-1): (embryo Ce, in situ reporter) PMID:22901814
- rec-8 (Meiotic recombination protein rec-8): (Nematoda Life Stage, immunohistochemistry) PMID:21177967
- cpb-1 (Cytoplasmic polyadenylation element-binding protein 1): (Nematoda Life Stage, RNA in situ) PMID:33462111
- gld-4 (Poly(A) RNA polymerase gld-4): (Nematoda Life Stage, immunohistochemistry) PMID:19339688
- mcm-4 (DNA replication licensing factor mcm-4): (Nematoda Life Stage, immunohistochemistry) PMID:21146520
- act-1 (Actin-1): (Nematoda Life Stage, RNA in situ) PMID:7607073
- hlh-2 (Helix-loop-helix protein hlh-2): (Nematoda Life Stage, immunohistochemistry) PMID:9187144
- inx-22 (Innexin): (Nematoda Life Stage, immunohistochemistry) PMID:25195067
- inx-21 (Innexin): (Nematoda Life Stage, immunohistochemistry) PMID:25195067
- hsp-90 (Heat shock protein 90): (Nematoda Life Stage, RNA in situ) PMID:12950278; (Nematoda Life Stage, RNA in situ) PMID:7607073; 1 more
- ima-2 (Importin subunit alpha-2): (Nematoda Life Stage, immunohistochemistry) PMID:12221121
- inx-14 (Innexin-14): (Nematoda Life Stage, immunohistochemistry) PMID:25195067
- ife-3 (Eukaryotic translation initiation factor 4E-3): (Nematoda Life Stage, in situ reporter) PMID:31147388
- mes-3 (Polycomb protein mes-3): (Nematoda Life Stage, immunohistochemistry) PMID:11729149
- dao-5 (Nucleolar protein dao-5): (Nematoda Life Stage, immunohistochemistry) PMID:22768349
- ama-1 (DNA-directed RNA polymerase II subunit RPB1): (Nematoda Life Stage, RNA in situ) PMID:7607073
- pcn-1 (Proliferating cell nuclear antigen): (L1 larva Ce, in situ reporter) PMID:37997971
- glp-1 (glp-1/Notch intracellular domain): (Nematoda Life Stage, RNA in situ) PMID:7607073
- klp-18 (Kinesin motor domain-containing protein): (Nematoda Life Stage, immunohistochemistry) PMID:12937278
- ced-7 (ABC transporter ced-7;ABC transporter domain-containing protein): (Nematoda Life Stage, immunohistochemistry) PMID:9635425
- set-2 (Histone-lysine N-methyltransferase set-2): (Nematoda Life Stage, immunohistochemistry) PMID:11729150
- gem-4 (Nicotinic receptor-associated protein 1): (Nematoda Life Stage, in situ reporter) PMID:14573470
- pan-1 (P-granule-associated novel protein 1): (Nematoda Life Stage, immunohistochemistry) PMID:22342905
- gld-1 (Female germline-specific tumor suppressor gld-1): (Nematoda Life Stage, immunohistochemistry) PMID:8948583
- htp-3 (HORMA domain-containing protein): (Nematoda Life Stage, immunohistochemistry) PMID:21177967
- gcna-1 (Germ cell nuclear acidic-1 protein): (Nematoda Life Stage, expression assay) PMID:31839537
- mes-6 (Polycomb protein mes-6): (Nematoda Life Stage, immunohistochemistry) PMID:9609830
- cep-1 (Transcription factor cep-1): (L1 larva Ce, immunohistochemistry) PMID:31336098
- let-502 (Rho-associated protein kinase let-502): (Nematoda Life Stage, immunohistochemistry) PMID:14522875
- sun-1 (Sun domain-containing protein 1): (Nematoda Life Stage, immunohistochemistry) PMID:15100407
- vab-1 (Ephrin receptor 1): (Nematoda Life Stage, immunohistochemistry) PMID:19853560
- vbh-1 (RNA helicase): (Nematoda Life Stage, immunohistochemistry) PMID:22674898
- wago-4 (Argonaute protein wago-4): (Nematoda Life Stage, in situ reporter) PMID:29791857
- nos-2 (Nanos-type domain-containing protein): (Nematoda Life Stage, RNA in situ) PMID:10518502; (Nematoda Life Stage, immunohistochemistry) PMID:10518502
- mom-2 (Protein mom-2): (Nematoda Life Stage, RNA in situ) PMID:21653614
- mip-1 (HTH OST-type domain-containing protein): (Nematoda Life Stage, expression assay) PMID:34223818
- nos-1 (Nanos-type domain-containing protein): (Nematoda Life Stage, RNA in situ) PMID:10518502; (Nematoda Life Stage, immunohistochemistry) PMID:10518502
- inx-9 (Innexin): (Nematoda Life Stage, immunohistochemistry) PMID:25195067
- cgh-1 (ATP-dependent RNA helicase cgh-1): (Nematoda Life Stage, RNA in situ) PMID:11546739
- gpa-16 (Guanine nucleotide-binding protein alpha-16 subunit): (Nematoda Life Stage, RNA in situ) PMID:12702662
- tln-1 (FERM domain-containing protein;I/LWEQ domain-containing protein;Talin central domain-containing protein): (Nematoda Life Stage, immunohistochemistry) PMID:28135265
- mel-11 (cGMP-dependent protein kinase interacting domain-containing protein): (Nematoda Life Stage, immunohistochemistry) PMID:14522875
- pie-1 (Pharynx and intestine in excess protein 1): (Nematoda Life Stage, immunohistochemistry) PMID:8751440; (Nematoda Life Stage, immunohistochemistry) PMID:9705228
- htp-1 (HORMA domain-containing protein): (Nematoda Life Stage, RNA in situ) PMID:33462111
- par-1 (Serine/threonine-protein kinase par-1): (embryo Ce, expression assay) PMID:30814118; (Nematoda Life Stage, immunohistochemistry) PMID:7758115
- cdc-25.1 (M-phase inducer phosphatase cdc-25.1): (Nematoda Life Stage, immunohistochemistry) PMID:12001064
- mdf-1 (uncharacterized protein): (Nematoda Life Stage, immunohistochemistry) PMID:18309291
- xnd-1 (X chromosome NonDisjunction factor): (all stages Ce, immunohistochemistry) PMID:26395476
- mes-4 (Histone-lysine N-methyltransferase mes-4): (Nematoda Life Stage, immunohistochemistry) PMID:12077420
- hrde-2 (Protein hrde-2): (embryo Ce, expression assay) PMID:32348780; (L1 larva Ce, expression assay) PMID:32348780

Structure: Z3
Germ line precursor cell
Identifier: WBbt:0004575
Parent terms: is a germline precursor cell; is a embryonic cell
